ureteral obstruction
Mus musculus, Alliance of Genome Resources disease annotations

An urinary tract obstruction that is characterized by a blockage in one or both of the tubes (ureters) that carry urine from the kidneys to the bladder.

Identifier: DOID:5199
Synonyms: ureteral obstructions
Parent terms: is a ureteral disease; is a urinary tract obstruction
Child terms with annotated genes: congenital anomalies of the kidney and urinary tract 2 (4)
Evidence codes: IEA electronic annotation

Associated genes (58):
- Irf5 (interferon regulatory factor 5): marker via orthology, IEA based on Irf5 (Rno)
- Ace (angiotensin I converting enzyme): implicated via orthology, IEA based on Ace (Rno)
- Lum (lumican): marker via orthology, IEA based on Lum (Rno)
- Cat (catalase): marker via orthology, IEA based on Cat (Rno)
- Hsd11b2 (hydroxysteroid 11-beta dehydrogenase 2): marker via orthology, IEA based on Hsd11b2 (Rno)
- Tnfrsf1a (tumor necrosis factor receptor superfamily, member 1a): marker via orthology, IEA based on Tnfrsf1a (Rno)
- Gja4 (gap junction protein, alpha 4): marker via orthology, IEA based on Gja4 (Rno)
- Gfer (growth factor, augmenter of liver regeneration): marker via orthology, IEA based on Gfer (Rno)
- Scnn1g (sodium channel, nonvoltage-gated 1 gamma): marker via orthology, IEA based on Scnn1g (Rno)
- Sell (selectin, lymphocyte): implicated via orthology, IEA based on Sell (Rno)
- Mapk1 (mitogen-activated protein kinase 1): implicated via orthology, IEA based on Mapk1 (Rno)
- Scnn1b (sodium channel, nonvoltage-gated 1 beta): marker via orthology, IEA based on Scnn1b (Rno)
- Scnn1a (sodium channel, nonvoltage-gated 1 alpha): marker via orthology, IEA based on Scnn1a (Rno)
- Abl1 (Abl proto-oncogene 1, non-receptor tyrosine kinase): marker via orthology, IEA based on Abl1 (Rno)
- Relb (Relb proto-oncogene, NFKB subunit): implicated via orthology, IEA based on Relb (Rno)
- Adamts1 (ADAM metallopeptidase with thrombospondin type 1 motif 1): marker via orthology, IEA based on Adamts1 (Rno)
- Serpine1 (serine (or cysteine) peptidase inhibitor, clade E, member 1): marker via orthology, IEA based on Serpine1 (Rno)
- Keap1 (kelch-like ECH-associated protein 1): marker via orthology, IEA based on Keap1 (Rno)
- Gja5 (gap junction protein, alpha 5): marker via orthology, IEA based on Gja5 (Rno)
- Pdgfb (platelet derived growth factor subunit B): marker via orthology, IEA based on Pdgfb (Rno)
- Ccl11 (C-C motif chemokine ligand 11): marker via orthology, IEA based on CCL11 (Hsa)
- Nppa (natriuretic peptide type A): implicated via orthology, IEA based on Nppa (Rno)
- Casp3 (caspase 3): marker via orthology, IEA based on Casp3 (Rno)
- Fn1 (fibronectin 1): marker via orthology, IEA based on Fn1 (Rno)
- Gjb6 (gap junction protein, beta 6): marker via orthology, IEA based on Gjb6 (Rno)
- Nqo1 (NAD(P)H dehydrogenase, quinone 1): marker via orthology, IEA based on Nqo1 (Rno)
- Casp9 (caspase 9): marker via orthology, IEA based on Casp9 (Rno)
- Akt1 (Akt serine/threonine kinase 1): marker via orthology, IEA based on Akt1 (Rno)
- Tnfrsf1b (tumor necrosis factor receptor superfamily, member 1b): marker via orthology, IEA based on Tnfrsf1b (Rno)
- Adm (adrenomedullin): marker via orthology, IEA based on Adm (Rno)
- Arg1 (arginase, liver): marker via orthology, IEA based on Arg1 (Rno)
- B2m (beta-2 microglobulin): marker via orthology, IEA based on B2m (Rno)
- Ddit3 (DNA-damage inducible transcript 3): marker via orthology, IEA based on Ddit3 (Rno)
- Irf1 (interferon regulatory factor 1): marker via orthology, IEA based on Irf1 (Rno)
- Cfl1 (cofilin 1, non-muscle): marker via orthology, IEA based on Cfl1 (Rno)
- Mtor (mechanistic target of rapamycin kinase): marker via orthology, IEA based on Mtor (Rno)
- Romo1 (reactive oxygen species modulator 1): marker via orthology, IEA based on Romo1 (Rno)
- Parp1 (poly (ADP-ribose) polymerase family, member 1): marker via orthology, IEA based on Parp1 (Rno)
- Arg2 (arginase type II): marker via orthology, IEA based on Arg2 (Rno)
- Becn1 (beclin 1, autophagy related): marker via orthology, IEA based on Becn1 (Rno)
- Adcy6 (adenylate cyclase 6): marker via orthology, IEA based on Adcy6 (Rno)
- Tnf (tumor necrosis factor): marker via orthology, IEA based on Tnf (Rno)
- Mapk3 (mitogen-activated protein kinase 3): implicated via orthology, IEA based on Mapk3 (Rno)
- Edn1 (endothelin 1): marker via orthology, IEA based on Edn1 (Rno)
- Avpr2 (arginine vasopressin receptor 2): marker via orthology, IEA based on Avpr2 (Rno)
- Casp12 (caspase 12): marker via orthology, IEA based on Casp12 (Rno)
- Col1a2 (collagen, type I, alpha 2): marker via orthology, IEA based on Col1a2 (Rno)
- Hspa5 (heat shock protein family A (Hsp70) member 5): marker via orthology, IEA based on Hspa5 (Rno)
- Icam1 (intercellular adhesion molecule 1): marker via orthology, IEA based on Icam1 (Rno)
- Il1b (interleukin 1 beta): implicated via orthology, IEA based on Il1b (Rno)
- Skil (SKI-like proto-oncogene): marker via orthology, IEA based on Skil (Rno)
- Col1a1 (collagen, type I, alpha 1): marker via orthology, IEA based on Col1a1 (Rno)
- Il1rn (interleukin 1 receptor antagonist): implicated via orthology, IEA based on IL1RN (Hsa)
- Drd1 (dopamine receptor D1): marker via orthology, IEA based on Drd1 (Rno)
- Ccn2 (cellular communication network factor 2): marker via orthology, IEA based on Ccn2 (Rno)
- Pak2 (p21 (RAC1) activated kinase 2): marker via orthology, IEA based on Pak2 (Rno)
- Ifng (interferon gamma): implicated via orthology, IEA based on Ifng (Rno)
- Casp7 (caspase 7): marker via orthology, IEA based on Casp7 (Rno)

Further genes annotated to more specific terms (4):
Mmp9, Timp1, Bmp4, Tbx18
